Organism: Rattus norvegicus
Source: Reactome, Enrichment Map gene sets
Note: members projected from human orthologs

Genes (5):
- Mcee (methylmalonyl CoA epimerase)
- Mmaa (metabolism of cobalamin associated A)
- Mmut (methylmalonyl-CoA mutase)
- Pcca (propionyl-CoA carboxylase subunit alpha)
- Pccb (propionyl-CoA carboxylase subunit beta)

Pathway: Propionyl-CoA catabolism
Identifier: 10183851
